Phenotype: increased isocitrate dehydrogenase (NAD+) activity
Species: Schizosaccharomyces pombe
Database: PomBase single-locus phenotype annotations
Description: A molecular function phenotype in which the observed rate of isocitrate dehydrogenase (NAD+) activity is increased.
Identifier: FYPO:0000923
Synonyms: increased NAD-IDH activity
Parent terms: is a increased catalytic activity; is a abnormal isocitrate dehydrogenase (NAD+) activity

Genes whose perturbation gives this phenotype (1):
- pdb1 (pyruvate dehydrogenase e1 component beta subunit Pdb1): agg1-32 (unknown, Enzyme assay data) PMID:7851743
